Set: MAPK7
Organism: Homo sapiens
Source: Harmonizome dataset KEA Substrates of Kinases
Set type: kinase
Association: substrate-kinase associations from low-throughput or high-throughput phosphoproteomics data
Measurement: association by data aggregation
mitogen-activated protein kinase 7. The protein encoded by this gene is a member of the MAP kinase family. MAP kinases act as an integration point for multiple biochemical signals, and are involved in a wide variety of cellular processes such as proliferation, differentiation, transcription regulation and development. This kinase is specifically activated by mitogen-activated protein kinase kinase 5 (MAP2K5/MEK5). It is involved in the downstream signaling processes of various receptor molecules including receptor type kinases, and G protein-coupled receptors. In response to extracelluar signals, this kinase translocates to cell nucleus, where it regulates gene expression by phosphorylating, and activating different transcription factors. Four alternatively spliced transcript variants of this gene encoding two distinct isoforms have been reported. [provided by RefSeq, Jul 2008] (NCBI Entrez Gene Database, 5598)
Link: http://www.ncbi.nlm.nih.gov/gene/5598

Genes (15):
- DLG1 (discs large MAGUK scaffold protein 1)
- ETS1 (ETS proto-oncogene 1, transcription factor)
- FOS (Fos proto-oncogene, AP-1 transcription factor subunit)
- GJA1 (gap junction protein alpha 1)
- GLCCI1 (glucocorticoid induced 1)
- MAP2K5 (mitogen-activated protein kinase kinase 5)
- MAPK7 (mitogen-activated protein kinase 7)
- MEF2A (myocyte enhancer factor 2A)
- MEF2C (myocyte enhancer factor 2C)
- MEF2D (myocyte enhancer factor 2D)
- NFATC4 (nuclear factor of activated T cells 4)
- PML (PML nuclear body scaffold)
- RXRA (retinoid X receptor alpha)
- SGK1 (serum/glucocorticoid regulated kinase 1)
- ZBTB21 (zinc finger and BTB domain containing 21)
